Organism: Homo sapiens
Source: GTRD 20.06 (part 8 of 11)
Method: at least one ChIP-seq meta-cluster of the factor in the promoter, -1000 to +100 bp from the transcription start site

Bound genes, continued:
CFAP69P1 LOC124900192 FKTN PIP4K2A UPK2 CYP3A5 RPL10A FARS2-AS2 ENSG00000237379 ASTL ENSG00000248924 AC004597.1 AC093752.3 RNU6-841P ENSG00000272356 AP001972.1 MIR3934 TCEA1P4 MEX3C SMAD1 WNT2B HOXD1 FAT2 EGFL7 BAIAP2-DT
RBM26 AC100863.1 NOTCH1 RPL7P53 WWOX-AS1 ABCA4 CHCHD3 LHFPL7 PAN3 ENSG00000266929 LINC03152 CTNNBL1P1 AL365356.4 ENSG00000280129 MACROD2-AS1 ENSG00000255093 ICOS TRAJ28 AC087741.1 MIR8062 GCLM METTL16 LRRC27 SRRD AC099811.5
AP001172.1 CENPS-CORT LINC00261 ENSG00000228274 AC114956.1 TGILR CADPS2 NPR3 KCNAB1-AS2 ENSG00000252888 RAB38 TMEM223 PEX10 SPATA31D1 IFITM2 PMF1-BGLAP AL137027.1 ENSG00000258830 GIRGL AC105384.1 PPP5D1P ENSG00000276718 AC005774.2 AC124016.2 ECHDC2
ENSG00000232265 RORC ENSG00000265453 SLC2A9 AC008764.2 ENSG00000218596 AGTPBP1 OSBPL9P5 ENSG00000257569 CLCNKB AC009039.1 RNU6-465P ENSG00000273432 ZNF667-AS1 SEC62 OR52K2 SCUBE1-AS2 KLHL41 MIR548H4 XBP1 ZNF8-DT RN7SL223P MTHFD2L SNX2 GLDN
DRC2 ENSG00000144455 CREBRF ENSG00000260742 RPN2 ACTR1A MME CHURC1 CNPPD1 ENSG00000246283 CDK14 NDFIP1 DGKZ GOLGA2P9 SLC30A1 DNAH5 DEFB124 ENSG00000279180 AC099508.2 LINC01278 HSPD1P10 MBLAC1 XK ACOT7 NR3C2
AC016722.1 VPS72 AC092376.1 AC116025.2 SSBL3P AC010735.2 RAB3D TUG1 LRRC70 HEXD RICTOR LOC101927605 ENSG00000224187 ENSG00000213234 ENSG00000256646 UBALD1 ZNF738 SIVA1 SLC25A30 ZNF692-DT SDHB TDRD6-AS1 ENSG00000228265 ZNF503 RNU2-10P
SLC33A2 RGL1 MN1 DAP AP001922.2 ADHFE1 AC018437.2 LINC00113 ENSG00000248293 LEPROT CHAC1 IRF7 SALL4P1 RN7SKP60 SNORD30 CCDC34 ENSG00000280003 LOC101927845 OMP ENSG00000241383 AGL EFCAB14-AS1 XIRP2 PUS7 TFE3
ENSG00000273612 FOXRED1 HOXC9 KCNMA1-AS1 NRDE2 PIERCE1 RPL7L1 AXDND1 AL669970.1 RPL27AP5 ENSG00000282732 ATG4C ENSG00000260148 RNA5SP152 CDH3 ACVR1C MRPS17 AC018442.2 TTC33 ENSG00000256028 AQP4-AS1 SPO11 GNAS ENSG00000223396 AC092171.4
ENSG00000279570 AL359851.1 ST14 ENSG00000262481 RNF227 NAF1 ENSG00000241286 AP005131.2 CRYBB2 ACP5 LOC101927914 MS4A13 APC2 DDX6 MIR6774 IVD POGK ADAMTS1 SDC4 AQP7 MIR4317 P2RY11 IGHM ENSG00000262096 PNKP
RNA5SP432 ENSG00000232757 TRAM2 H3P32 OLFML2A MICALL2 ENSG00000274605 SEC23A-AS1 ENSG00000251940 AC055717.2 ZER1 COG6 ENSG00000130703 SP4 RNU1-103P FAM228A IL40 RTL9 MYCBPAP AC064836.2 ENSG00000232750 LOC124903031 ENSG00000262471 PHF10 LOC105369908
POLR2K ENSG00000283312 PGAP3 ENSG00000248785 ENSG00000264659 AC012464.2 DYNC2I2 RPS6KA3 TMEM185A AL355922.4 DQX1 PKNOX2 KTN1 AL357054.4 PTOV1 AC089999.1 AK3 RPL19P14 DUSP21 MIR3713 FABP5P3 LINC02742 EMC3 ELL2 BNC2
CYCSP5 ENSG00000229792 ENSG00000219993 ENSG00000276828 POC1B-GALNT4 USP39 AC009229.2 ENSG00000237606 CDH4-AS2 CATSPER2P1 ENSG00000251135 TM4SF5 OR2AE1 CD9 ENSG00000279084 CFAP300 WTAP ERLIN1 CHST11 MIR4482 OR6E1P KIF21B LOC100419512 WDR35-DT KIFC3
INSYN2A SMARCA1 MNMIP1 ENSG00000258790 ENSG00000275294 Telomerase-vert SORBS2-AS2 LOC101929130 ERCC6 PHYKPL CELA2A ENSG00000213590 AC007938.3 GPN2 MTND5P11 STOML1 NUDT19 ENSG00000255823 MGC12916 ENSG00000279310 HGF CNOT3 SDC2 EPHA1 TCF7L2
FER RN7SL187P MIEN1 ACOX2 ST6GALNAC6 PCNX3 CDK5RAP3 ENSG00000232334 SNX4 NBN RNU6-211P PDZD2 ENSG00000226440 ZNF225 BCLAF3 ENSG00000223479 KLB AL354892.1 MIR483 LOC100288097 NEDD8 HILPDA SLC30A3 RNA5SP202 TMEM198B
USP43 ENSG00000213033 ENSG00000280294 ADM2 AEBP1 ENSG00000271581 TRIB1 TMEM116 AL117378.2 GSTK1 RAET1E-AS1 LINC00485 ENSG00000251026 RSPH1-DT ENSG00000263917 AC003688.2 ENSG00000224916 C16orf46 ENSG00000235044 VHL ENSG00000257343 SGIP1 RPSAP72 NPHP4 ENSG00000227454
NRG1-IT1 AC092818.1 ENSG00000279533 ENSG00000279222 LINC01806 AC084024.1 ENSG00000213197 LNX2 ENSG00000241907 AC092117.1 ROPN1 AP1S2 AC131009.2 ENSG00000252690 BAG1 UBE2E2-DT ENSG00000214439 RN7SL364P RHOC MIR199B ARHGAP42 LOC105375635 TMEM121 ENSG00000263312 LINC02530
LY6G6D ENSG00000240058 MAP1LC3B SNORD18B ADRM1 AC006238.1 PCNX2 PPM1F NEIL2 TAF1B COMTD1 TRBV24-1 SSTR5 AC007655.1 ENSG00000279366 LIMD2 MYOT SMYD5 ENSG00000280306 MIR4727 CCDC60 PRSS23 USP3-AS1 ENSG00000227018 GARIN1B
RNU1-80P AP003385.3 TSG101 EFHD2 ENSG00000258648 KY EEIG1 TFAM ERMAP ENSG00000213488 TIMP2 CA1 SEPTIN7P2 ENSG00000234724 GGCX UMODL1 ENSG00000271404 NT5C3A C19orf53 AL132801.1 PANK1 RWDD3 RPL37A-DT C12orf56 PRKCH-AS1
CD151 ENSG00000254042 NFKBID LYZL2 IGSF5 ENSG00000257155 SNRNP35 RN7SL215P MPPED2 PPIB ENSG00000240338 LOC124901582 LOC107985645 TLCD1 SERPINF2 RPL21P117 CDC20-DT RN7SL414P RPP21 METTL26 CYP2F1 SLC25A3 GNRH1 STEEP1 ANKUB1
PABPN1 ENSG00000273763 RNA5SP178 ENSG00000270776 GAD1 ENSG00000259784 SLC13A1 ENSG00000233858 DNAJC11 SERPINI1 GPC4 SATB1 NUB1 LOC100996660 MMGT1 ENSG00000267581 NPC2 ENSG00000277174 DNM3 KRT18P66 BMAL1 CADM2 HDHD2 Z99289.3 TPBG
RN7SL849P ENSG00000280419 LINC00850 RAP2C-AS1 AL021707.3 G3BP1 BCL2L10 NXPH3 TSPAN13 AL133304.3 ENSG00000267990 LINC00640 CYB561A3 SMIM32 HOXC-AS1 MIR498 TSPAN1 TLN1 LINC00477 AP000350.5 SNORD58A ENSG00000168746 FBL ENSG00000259269 MTND1P28
ENSG00000258159 RNU6-381P ENSG00000279041 PDE6H ENSG00000233673 WASF3 EPN2 PROX2 ENSG00000271426 FGL2 ENSG00000249780 AC113608.2 ARHGEF19-AS1 GALT ENSG00000230290 POLR2C ENSG00000264029 PEX11G MIR583HG ENSG00000253535 CBLL1 NEMF AC006159.2 FAM218A MT-TA
AL596244.1 ENSG00000243038 LOC105379342 AC092675.1 AC018730.1 LOC124900293 SUGT1P3 LOC100420707 ENSG00000247324 ENSG00000273047 FHIP2B ENSG00000228757 TF ENSG00000258996 ENSG00000272172 LOC124900275 ENSG00000234881 AC027682.3 ZC3H3 ENSG00000279926 AC046130.2 LOC102467226 MALT1 SSU72P1 LOC105374088
ENSG00000225446 PPWD1 STX18-IT1 ZNF580 ENSG00000239455 ZNF682 EBAG9 SAE1 ENSG00000250038 AL035458.2 RNA5SP304 LINC01235 NAGA MARK4 TLN2 ENSG00000275348 EN1 EIF2S3 ENSG00000212743 RNU6-1007P EXOSC4 USP27X-DT RNU6-276P ENSG00000254481 PROK1
ENSG00000280554 RNU6-84P RPL7AP53 ACSF2 UBE2Q2P1 AL450992.1 RN7SKP91 PYGB AC109992.2 TIMMDC1 AC010319.3 ENSG00000225039 ENSG00000249888 BBLN AC026495.1 DNAH11 ENSG00000254106 ENSG00000258570 LOC101929538 RNA5SP324 SPECC1L-ADORA2A MTMR6 AC090607.5 XYLB MRRF
ENSG00000214867 RPL18AP16 LOC101928014 KSR1 SCYL2P1 KYNU FGFR1OP2 ENSG00000280420 AP001178.1 AC005845.1 ENSG00000283549 CLEC4E ENSG00000226520 ARMC8 LINC02884 SNORA70I ENSG00000255292 MTND4P16 ANKRD39 ZNF202 LINC02920 MTCO2P17 ENSG00000236957 PCDHA13 AL158055.1
SNORA21B SIAE RAD50 PPM1G TMEM186 CMC4 MRPS18B MT-ND4 ENSG00000258568 AC005618.1 CCDC198 ZNF687 POLR1E ALKAL1 PELI1 ZC3H13 KCNJ10 THRSP THUMPD2 OLFML3 MIR31HG MIR8063 AC022916.4 RABGAP1L-AS1 ADAMDEC1
FAM21EP AC090791.1 ENSG00000248873 SNHG21 AC006213.2 FCN3 LOC100419045 ENSG00000277795 CCNH LOC124907978 ENSG00000261575 ADGRG6 GRIK4 NDST1 ENSG00000258704 RUBCN ENSG00000270612 ADH5P5 ENSG00000224110 LAS1L THOC6 FAM186A ENSG00000225182 HAPLN3 KIAA1549L
DVL3 ITGB4 ZBTB42 ENSG00000250536 MIR1252 XRN1 ENSG00000225076 PWWP3A UCKL1 GARIN1A USP11 AC026401.1 RNU1-6P OSBPL11 FREM3 GINS1 ENSG00000224988 MIR378G YBX1 TATDN2 GLMP KBTBD11-OT1 ZNRF3 LSM7 ENSG00000237193
YTHDC2 ENSG00000269038 LINC01537 C2orf66 DERL2 PLEKHA6 ARHGEF28 PRDM14 AC006483.2 RWDD1 VAMP3 VSIG10 AC034232.2 CAPN8 AL391095.1 ENSG00000254747 GLIPR1L1 COL8A2 AC008434.1 ZNF676 ENSG00000263873 ELOVL4 RNU6-609P AL731684.1 HDDC3
RNF151 EYA2 ENSG00000223478 GPR33 ENSG00000233492 LEAP2 HOXB2 NFKBIE AMH RAPGEF4 IFNLR1 SCUBE1 ORC1 VANGL1 ENSG00000277327 LOC105372990 RNU6-333P PEX1 TMEM237 RNASEH1 CRHBP OASL2P ENSG00000280367 MICA ENSG00000173366
PIDD1 NXPE3 IDUA ZNF28 ABCD2 EDA2R AC091096.1 MIR188 LINC01535 KMT2A ENSG00000256861 CRK LRRC69 LOC124903852 LINC01935 AC245884.8 LINC01592 POMT2 MYLIP SUCLA2 SPATS2 CIPC MIR6127 GPR35 ENSG00000264216
CIBAR1P2 LOC100507562 CPPED1 SLCO4C1 AC092468.1 AC121338.2 LINC01605 AC135507.1 PRXL2B ENSG00000279562 VAV3-AS1 TUBB4BP4 ENSG00000273272 GPER1 TNIP1 METAP2 DOCK11 EDNRA AGO2 CHML CES2 CYP3A43 RIPK2 ZBTB39 SPTSSB
AC117465.1 ACTG1P22 RNU1-108P UBB AC091614.1 AC024941.1 RPL18AP13 H4C7 ENSG00000237836 AC020978.4 IL20 RNU2-36P AC009803.3 LOC101929413 PPIAP32 TUBA1C WAC VEZF1 ENSG00000248795 CCT6P3 AC245100.6 ENSG00000273537 ENSG00000279394 AL050343.2 C19orf73
S100A9 SENP5 CXXC1 SERPINB8 AL121781.1 WDR87 GPSM2 ATP6AP1-DT ENSG00000234107 LOC105370787 ABRAXAS2 HLA-B RNA5SP263 ENSG00000277981 TBX1 LYZ RBM34 AC012615.1 ZC3H4 EXT2 SYNJ2 YIPF2 ENSG00000232202 PLPPR2 RNU6-232P
RNU6-662P ENSG00000253390 ENSG00000279742 BNIP3P19 MYL3 MRPS35 AL035071.2 ARPC5L MOB3B DNAJC8 CCDC122 RN7SL418P PLXDC2 ENSG00000224672 ITGA2B NDUFA7 ENSG00000236094 ENSG00000226247 LINC01159 LAT PCNP UQCRBP2 ENSG00000273112 RN7SL189P DNAJB4
LINC02271 ARMC2 C1QB DBNL ENSG00000188185 RNU5B-1 KCNJ18 AC012150.1 AIF1 PADI4 ENSG00000283652 DAGLB ENSG00000237990 HERC4 TTLL1 TP53INP1 ENSG00000238045 FAM222B AAR2 HAUS5 GSAP TERF2 MIRLET7A1HG B3GALT6 TLE4
AC008164.1 ENSG00000218986 MIR6512 RGSL1 MIR365BHG ARHGEF1 HACD2 ENSG00000275811 IL1R1 ENSG00000224358 THRAP3P3 MEGF10 UFL1 SCNN1D DGCR6L ANKRD54 SMC2 ARL17A VSIR AL356309.2 AC104532.2 AC025437.5 ARHGEF25 PPCDC ZNF559-ZNF177
AC008555.1 RPL37P9 EIF2B3 CAMSAP1 SAMSN1 AP001160.2 MAP6 AC007601.2 SLC19A1 FUCA1 FRMD3-AS1 MRPL48 SLC28A2 ISCA2 MFSD6 PEDS1 PCCB DAPP1 ENSG00000229498 RASAL2-AS1 TOR1AIP1 AL359710.1 RNU2-60P LINC01613 AC009720.1
MIR5195 RPL13AP BTG3 LOC124906147 ZBTB10 ENSG00000280053 ZNF736 ENSG00000222005 RCN3 ZNF540 ZNF431 WTAPP1 RPS16P8 TAF9 TTLL11 KDM5B CEMIP ENSG00000270378 RNA5SP21 PARP3 IL18BP RNU7-11P MRPL16 GARS1P1 KCNU1
SH3GL3 AF131215.7 ARHGAP22 RNF139 ENSG00000258658 ENSG00000206976 AC008406.2 EIF4A1 ZNF430 ENSG00000179082 MIR3142HG ENSG00000279248 ENSG00000226166 AP000864.1 ENSG00000254054 ZNF669 AL139099.4 LOC101927089 ENSG00000259532 ENSG00000283196 ABCC6P2 ZNF548 NOBOX CCL26 SNHG10
RPL7A ADRA2C AL589990.1 ID3 AC025465.1 PYGO1 AIPL1 ENSG00000243023 MRPL12 STX1A TRIM67-AS1 NPTXR MT-TM ENSG00000257897 LINC03133 SHARPIN RN7SL728P UBE2O PRB4 LINC00934 ZNF599 ASB7 ENSG00000269787 SRGAP3 AC010997.3
RNA5SP204 ANTXR1 ATXN7L1 KIF24 NELFB PLSCR3 ENSG00000259020 PUDP FAM229A RNU6-346P WDR11-DT ENSG00000282718 NAGK FBXO15 VWA2 USP3 RPAP1 ENAM GLRX2 ENSG00000235672 FKRP XPO7 RNU6-1284P AMIGO3 RAB17-DT
YBEY RNU4-37P MIR4670 CRYZ ENSG00000227482 CYB5D2 MRPL57P3 ENSG00000124224 AC022336.2 AC010245.2 ENSG00000236741 FAP GGTA2P AC106858.1 AC090360.1 SRL MSH6 ENOSF1 PSMA3-AS1 IFT54 PLBD2 CES4A FCN1 KDELR2 TARBP1
ZFP69 TRANK1 AF001548.2 RN7SKP167 INPP5F MCF2L RPL23AP56 NCDN MIR5194 MAGEB17 RNU6-64P TRPC5 ARID4A OXGR1 ARPC1B LOC645967 ENSG00000272346 RASAL2 AC009166.1 FZD2 SPCS2 MCM3 ENSG00000234548 KDELR1 MIR4663
PEG10 KCNQ3 ENSG00000236388 DUSP16 UQCRHP4 RNU7-95P RCC2-AS1 SOX4 ELAPOR1 FER1L6-AS2 ENSG00000229101 SSPOP ENSG00000251604 CDH5 LYN MCCC1 DARS1-AS1 ENSG00000260440 LINC02175 LANCL3 NF1 SYNE4 HP ITGA4 AC092924.1
NPIPB2 ENSG00000277957 ENSG00000226981 ADAMTS7P4 EWSR1 RN7SKP276 RPL7AP82 LINC00539 AC018904.2 UST MIMS1 SH2D1A RNVU1-1 LY6G5B ZNF10 ENSG00000230739 PTGER4 SIX4 ENSG00000251583 AC023034.2 ENSG00000257906 ENSG00000273025 ENPP4 SLC35E4 SGSM1
ZNF559 ENSG00000257433 LINC02611 AL352977.2 ATG2B ENSG00000248161 POGLUT3 ENSG00000260526 RPL10AP3 BCKDHB PSMC3IP ACLY CD300LF MTCO3P24 OTULIN-DT QTRT2 CYP26A1 REPS2 MEFV NDUFB11 PDS5B ZEB2 SINHCAFP3 ENSG00000228918 FZD4
ADAD2 ADRA1D ENSG00000224758 AL592464.1 NOL4L-AS1 TMEM63A GUCA1A IQCE CCDC182 RN7SKP171 ISG20 ENSG00000136315 RNA5SP452 AC091133.1 ENSG00000267082 NIFKP3 EIF4E2P1 CDKAL1 PANX1 CLGN RPS20P25 UBXN2B BX284668.6 ATP13A5 AKIP1
ZNF106 PTPN9 LOC101927410 POLR2J3-UPK3BL2 MCUB UNC5B PPIL6 HTR3A NUP58 LETR1 ENSG00000258773 CCT7 TRAV38-2DV8 PRORSD1P ENSG00000225975 INAVA METTL17 CHIC1 LINC01923 MYPN RASA3 ZSCAN18 MTND4LP19 RN7SL357P ENSG00000254328
DNAH14 Z98884.1 LY6L MGAT4A ENSG00000253319 IL22RA1 ENSG00000277066 ENSG00000236928 ODAD1 LZTFL1 RN7SKP104 LOC100129344 SPP1 CELA2B LOC105371824 RNU6-917P TMEM53 KRT18P67 AC069023.1 ENSG00000257966 ENSG00000276089 TEKT2 LOC105369558 ENSG00000248660 STXBP3
AP5S1 MACF1 OR7D2 C11orf98P3 AC132872.2 ENSG00000236269 RABGAP1L-DT CD247 ENSG00000236411 ENSG00000218757 TAFA3 TSPAN19 FAM204A ENSG00000249650 CPEB2-DT KCNAB2 MYDGF RPS10P15 ENSG00000230035 DHTKD1 PITPNM2-AS1 DRAP1 SMG5 GNAO1 EMCN
ENSG00000258944 TRIM50 ENSG00000280432 ERLN CIDECP1 PROS1 ENSG00000281348 LINC00112 ENSG00000268107 UNG ARFGAP1 AP002807.1 LINC00571 AL162385.2 LOC124903254 DEFB1 EDC4 SPPL2A IKZF4 XRRA1 ENSG00000242797 HGH1 MIR320B1 AC092447.8 AC073052.2
POLR2J2 AL669970.3 ZNF593 APOH ENSG00000258605 HMGN1P12 AC126696.1 ENSG00000260235 GTF2A2 RNU6-674P MOCS1 SEC31B ZDHHC20P2 PCDHAC1 PSMD11 ZNF746 TRBJ2-2P TMEM242 CAAP1 ENSG00000280331 CD83 ARL10 RNA5SP453 ENSG00000279149 IPPK
TUBA3GP FANCG C4BPA NUCB1 LAMP5-AS1 TPRG1 ENSG00000272205 ENSG00000260007 ENSG00000267642 PKD1L2 C1S CASC8 DDAH1 TXK TP53BP2 FBXO6 AP001496.1 GDF10 RAB29 AL031670.1 MYCBP2 ENSG00000233255 HOXB-AS3 ATP2A1-AS1 PDZRN3
AC104653.2 IKZF2 TMEM37 TMEM220 RN7SKP30 ENSG00000234946 CDC37 ENSG00000255085 AL512380.2 ERF ZNF670 EGLN3 FBXO34 GRAMD1C SLC15A4 AC080129.1 HMGB3P22 MIR4504 EFCAB5 MID1IP1 LINC03107 ENSG00000259637 SNTB1 AC148477.2 LIPG
ENSG00000283515 MFSD12 NHP2 MIR4706 AL049870.3 MRPL39 ENSG00000260851 ADPRHL1 AC026470.2 LCP1 ITGB5 NOPCHAP1 IFT56 CLDN10-AS1 LOC124904769 SMNDC1 AL050403.2 UBE2D4 CATSPER1 COMMD2 KIAA0319L GBE1 ENSG00000267597 GPR55 SNORD67
CNTNAP2 LINC02756 SCAF11 LOC124906380 AC022201.2 ENSG00000280852 KRTAP25-1 SNX18 LETM1 HS1BP3-IT1 CTC1 MKRN1 AC016877.3 RBP4 CHRNB1 AC019349.1 MRPS18A IGHV3-38 ENSG00000234494 ZC3HAV1L HINT1 SLC68A1 BCL7A CHMP7 AC009495.3
ENSG00000223589 ENSG00000255234 CYP2D6 SEC22A HK2-DT HEY2 ENSG00000272762 NRSN2-AS1 AC087379.2 LOC105369308 TSHR EPOR CASP2 AL590644.1 ENSG00000226912 H3C12 ZC3H12A ENSG00000235819 TMSB15B ENSG00000273018 VAMP8 KRT77 MIR378B AC133528.1 ENSG00000266899
SRXN1 CDC45 RPL31P22 PHF3 ENSG00000275645 ABCA8 GPRC5D AC079760.1 EEF2K FYRD1 AC069120.1 PKD2 AGPAT1 RPL15P13 CDH15 AC022509.4 MIR3690 C1orf185 ENSG00000264174 COA7 RNU6-1233P MIR193BHG DDX4 LAMC1-AS1 MRGPRF
AC018692.1 ZNF775 H1-10 CERS4 ABL2 RNA5SP480 ENSG00000256742 IFI6 GTPBP8 ENSG00000251537 ENSG00000263293 ATG2A PDZD4 ENSG00000237557 ARPP19 RTP5 ENSG00000250500 ENSG00000232407 CAPN3 LINC01820 RPE RNA5S12 SETMAR P2RY8 CHKB-DT
RN7SL252P AC010320.1 AGO3 COL22A1 GIPC1 ENSG00000234336 HM13-IT1 CSRNP3 YBX2 VPS13B CYP11B1 PIGC ENSG00000255336 SPTBN2 EIPR1 GAN LOC100500719 ENSG00000223006 FGF12-AS3 ST6GALNAC4 ENSG00000244479 ITPR1-DT SLC35G4 AC104123.1 KLF16
AL356055.1 RRN3P1 RNF149 SLCO3A1 EEF1A1P35 PENK SRD5A3-AS1 TRIP4 SNORA24B IGSF9B ZNF571-AS1 LINC00523 GBP1 NAP1L1 PRELID3BP2 XDH LINC01090 ABCC6 ENSG00000235043 NALCN-AS1 MTIF2 ENSG00000260493 PTCD1 RN7SL444P RNU6-432P
ZNF691 RBM48 TTC7A RGS16 RPS29P31 RBFOX2 AL353813.1 MIR3664 NAV2 ENSG00000249140 TJAP1 AC023403.1 MCL1 ACVR1B ENSG00000235081 AC135279.4 CRELD1 TMEM220-AS1 SHLD2 TREH FFAR2 TNRC6C RNA5SP390 ENSG00000269954 CFD
ENSG00000265342 ENSG00000283023 C14orf132 SBF2 SNAPC4 PROCR SP1 TNFRSF10B VAT1 LINC02247 GPBP1L1 AC008115.2 FGFBP3 ENTR1 CSNK2B LENG8 ENSG00000236677 PRRG4 PDZD8 RHOA YJU2B ENSG00000264148 CHRM1-AS1 ENSG00000279119 SLPI
HCG25 MIR6892 CBFA2T2 ENSG00000228737 RNU6-268P AC020910.5 REL-DT AMZ2P2 PCDHB8 LOC124903629 NKIRAS2 AC009403.2 FKTN-AS1 RN7SL654P SLC25A36 MIR4684 RNA5SP288 THBS3-AS1 AC004691.1 ENSG00000237887 RNF213-AS1 ENSG00000244585 ENSG00000229115 HPS3 TBILA
MAP7D2 EFCAB10 ENSG00000227068 CA9 AGT CUBNP2 MMP9 SLC18B1 MRPS31 INO80 MROH1 FAHD1 TRAPPC3L PRSS21 AC009065.5 ZNF317 ENSG00000231585 ENSG00000265907 HSPA4 EEF1A1P22 ARHGAP30 AC010551.1 NRAD1 DNAH8 SNTB1-AS2
CPSF1P1 HPSE MATN3 AC093536.2 ENSG00000272660 ENSG00000252408 ENSG00000248227 HRAS KLF5 ENSG00000280022 MT-ND6 SCO2 LCEP1 ENSG00000255958 PRKAR2A ENSG00000268157 ENSG00000259929 LINC02650 TRAV9-2 RPL30P9 DSCAM MIR6757 CNGB1 TLR3 ENSG00000254552
AC023813.4 MIR4650-1 ZCCHC7 ENSG00000230434 ENSG00000249249 MIR3619 ARMC10 EID3 RASGRP2 TMEM167B-DT SVEP1 AL138966.2 SEC23A RNU6-1034P SDE2 ZNF19 RN7SL258P ZNF287 GLRA1 SCARNA1 PLEKHJ1 AC062015.1 HEATR4 LRIG1 RPS5P5
ATP5MF ZNF878 PXDC1 ENSG00000230982 TBXAS1 PECAM1 USP10 PIGK KCNIP1 CLN8-AS1 ENSG00000279650 GCNT1 THEMIS2 GARNL3 SCUBE1-AS1 CIITA RHOBTB3 U4 LINC00454 RNA5SP440 ENSG00000203321 ZSCAN25 PTGDR ALDH1L1 ENSG00000229989
SNRK ZNFX1 CDS1 RGS1 AL121655.1 PPIG S100A13 SLC39A6 ATL2 RNU7-35P DAPK1 TFIP11-DT CLDN1 THRAP3 MRPS24 AL157871.2 SELENOT AC092162.2 C3AR1 EEF1A1P31 CHD6 YWHAQ STAG1 TXNDC12 AC020661.4
DDX3Y ENSG00000258380 JAGN1 SPSB4 ETV5 ENSG00000279423 EFHC1 NF1P6 MICALL1 ERMARD LINC02345 ENSG00000271361 CKAP4 AGPAT4 NEU3 MED25 UQCRQ GUSBP5 GAL3ST4 ENSG00000219682 DIAPH2-AS1 LINC03143 NECTIN3 ZNF528-AS1 ENSG00000248160
ENSG00000279063 NEDD4 MUS81 AZGP1P1 ENSG00000144785 EXOC2 PTPDC1 AC022098.4 FANCI NAALADL2 RBM33 HTT WIPI1 ENSG00000225118 ENSG00000176700 AP003086.1 WAS TMEM200B PPEF2 SH3BP2 LOC105370769 ENSG00000226535 AC243960.1 ENSG00000249215 PICALM
KCTD1 WBP1 MROH2A SAXO1 RNU6-529P ENSG00000196593 ARHGEF2-AS1 TFAP2C NANOS3 LINC01307 LOC124900224 AC012313.5 TMEM106C PRPF38B STPG3-AS1 AL157700.1 DEPDC1 GGA2 ENSG00000250634 IRAK3 EIF4G2 CAMTA1 PIGO TUT1 LINC02774
STEAP1 MIR605 LINC00957 KCNJ2 DEPTOR TMEM165 PI3 ARHGAP19 NRN1 AC010997.5 ENSG00000265118 ENSG00000214264 THNSL2 NUSAP1 ANXA3 ENSG00000279515 NCOA7-AS1 FNDC5 PALM3 DUSP15 ZDHHC3 RPS12P24 BPNT2 ENSG00000277544 ENSG00000233327
RPL21P130 ENSG00000263682 AC007001.1 ZMYM4 ENSG00000266356 MAMDC4 AADAC B4GALNT2 LOC124900343 ENSG00000234819 DLX6 AC008770.3 RALGAPA1 ENSG00000271889 STMN4 ENSG00000181135 RPL9P24 YIPF3 FGD6 AC039056.1 CHN1 ZBED8L ENSG00000267036 TRPC6P7 SFXN3
RNU6-461P AL513542.1 ARIH2 ENSG00000279567 ENSG00000273961 USP35 ENSG00000230955 MIB1 RNA5SP414 ENSG00000225640 LOC104613533 MSANTD1 ENSG00000262322 AL390294.1 MIRLET7A1 ENSG00000280214 COPS7B HIVEP3 ENSG00000250910 WEE1 AC115618.1 ENSG00000229820 RPL9 MS4A4E RPL21P128
RUFY2 IL1R1-AS1 BAHCC1 GRINA ENSG00000205794 AL033384.1 QSOX1 SIPA1L1 RNU6-633P EEF1E1 AP000785.1 EEF2 TIPRL CREBL2 TPD52L2 ENSG00000224725 ZNF774 TRIM66 ENSG00000244301 NIPAL3 LOC613206 MMP15 SNORD19B LINC01777 AC010761.1
AC096920.1 AC008731.1 TSR2 DOCK6 ENSG00000260769 PFN2 TAPT1-AS1 ZNF740 BCRP3 LINC01145 BEX3 NARS1 DARS1 UPP2 IQCB1 AC099509.2 LOC105375851 SNHG32 LRRCC1 AC018752.1 RNU6-937P RANBP6 ANKRD49 PSME3 LOC101929053
KRTCAP3 ENSG00000279202 SERTAD3-AS1 FGA MROH9 SPTLC2 ENSG00000213904 SNORA30 ACSM4 GPM6A AL391097.1 RNF34 ZNF343 CISH AC020891.2 TRMT44 ENSG00000280400 CLDN9 MLXIP FOXP1 ESRP2 PUS10 RNU6-74P UBE2Q1 STRADB
WSCD2 AL512604.3 ZNF221 ARFGAP3 LOC100420053 RBM18 SMURF2 ZNF397 TIFA SP3 ENSG00000223508 MEGF9 SAMD11 RNA5SP243 AL139384.2 CARHSP1-DT ENSG00000225981 KIR2DL3 AC078929.1 AC024884.2 HAVCR2 AC068831.6 PRP4K AC090559.2 LRRIQ3
EIF3D AK6 LINC03042 TIMM17A RNU6-418P AC125603.4 AP006621.4 ENSG00000267148 RNVU1-18 LINC00028 RNU4-15P SNORA10 BORCS5 MRPL42P3 BACH2 SOX10 YRDC C5orf22 RNU6-492P BACE1 AHNAK GUCY2GP RNA5SP122 LINC03050 KMT2D
LCEP4 ENSG00000270289 ADSS2 AL117378.1 LINC02898 COL9A3 ENSG00000225122 RAD23B AC078850.2 SLC14A1 UBAP2 DUSP18 LOC124900346 PIP5KL1 MIR4295 MIR7-3 PLPP6 RN7SL524P AC068057.1 RPN1 ENSG00000218187 AMZ2P1 MANBAL KANK2 ZNF652-AS1
FAM167B LOC101927793 IKBKE-AS1 ENSG00000224553 RPL5P14 PPP3CC RUVBL2 ENSG00000279339 EFHB ENSG00000272523 AC137834.2 RPL23AP65 ENSG00000239783 MAMDC2 TRAJ50 ENSG00000230400 PPP1CC HECTD2 ENSG00000279964 PPIAP46 AC244034.2 MEP1B MISFA ENSG00000173810 RNU6-313P
SNRPFP4 NALT1 LOC105371899 PIGB PFDN4 ENSG00000257622 ENSG00000251569 ENSG00000278451 WRNIP1 EGFR-AS1 LINC01497 ZFP3-DT ENSG00000267046 AC127540.1 TGS1 RAB3GAP2 AC136285.2 PRKCG PHC2 GCN1 R3HDM2-DT FXYD3 ZCCHC24 LOC124903094 RBPMS-AS1
PXN-AS1 ENSG00000225650 ENSG00000230289 ENSG00000250900 ENSG00000254992 DDIT4 ENSG00000227398 CBLL2 CHD2 FAM234A DMRTB1 UBE2U MIR132 ZNF628 F10 DMTF1-AS1 ENSG00000224680 AL031599.1 ENSG00000279526 TATDN3 DUSP9 AC015712.1 ENSG00000276972 MIR3909 SLC25A29
ATP8B1 ENSG00000219253 CHGA GOLM2 TRPC4AP KIF14 HBZP1 NAP1L3 FGF14-AS2 STK39 OPN3 TIMM13 ARPC5 ENSG00000270223 VAX1 ENSG00000257097 AC022535.1 DPY19L2 RRN3P4 ENSG00000279320 ENSG00000242660 NXF3 ENSG00000280298 RBM12B-DT MYO7A
ENSG00000221857 LOC124902453 MTCO3P47 MIR4668 ENSG00000214110 AC067817.2 PTEN PRKCH-AS2 ENSG00000227242 RFKP2 ENSG00000176124 UTP3 AC009159.2 ANKK1 ENSG00000278330 HNF4A NEK5 SMUG1 THUMPD3 AEN CXCL12 WDR6 ENSG00000253438 ENSG00000229399 ZNF614
AL008628.1 UBE2B RN7SKP241 DOLPP1 ENSG00000226701 TTC24 PPRC1 TGFA LOC100421775 MAB21L3 HCN4 ZNRF2 PLEKHG1 HFE AC011337.1 TMEM171 RPLP0P6 ZHX2 AC091917.2 CENPPP1 AL358472.4 ECT2 CNTRL ENSG00000227391 SERPINA10
CCNI2 TFDP2 RPL23AP89 AC004817.3 LINC00540 PIK3AP1 TNFAIP6 UBE2I NAA50 OSGIN2 AL359532.1 AC068389.3 GPATCH11 GEMIN6 AKAP8L ZNF419 SLC12A9-AS1 PPP2CB ZNF205 LINC02294 FGFR2 CCSER1 LINC00626 TH2LCRR AC104237.3
LINC01910 ENSG00000271519 POFUT3 DRC4 TRBJ2-3 RNU4ATAC LDHA RPL39P28 MYCNUT CBFA2T3 GLUL CRIP2 JPH2 AP004609.1 AC138512.1 DYNC1I2 NSG2 H2BC8 ENSG00000228782 CHPF ZBBX SP2 DELE1 ENSG00000226478 BAMBI
SRSF1 RC3H2 AKR1E2 DHFR2 AC104836.1 CNTN2 TBC1D5 ACER2 ZNF254 TINF2 ENSG00000252190 PCP2 PRR18 MOGS CBR4 SMAP2 DMD AP001970.1 ZNF252P-AS1 PKM ENSG00000258689 BISPR ENSG00000255972 HNRNPA1 ZNF835
LARP4B ANAPC5 PGD TAF3 LINC02723 ZBTB3 ZC3H18 KLRK1 VPS36 ENSG00000270604 MT1IP MRPS18C ETFA MIR4421 HCN3 SLC24A4 MMACHC RNU6-954P SLC26A8 AC005696.1 AOX1 COL5A3 CYP51A1 BFSP1 THEM6
LRP11 CDC20B SGO2 NEDD4L ARHGAP26 ENSG00000259433 RN7SL50P AP4S1 SNORD118 BTBD16 DDB1 ETFBKMT PRMT9 ENSG00000282870 ENSG00000263020 PPP4R3B-DT BANF2 LOC124902280 EML4-AS1 ZNF527 RPL13P11 PLA2G4E RNU4-31P NCAM1-AS2 EIF1B
SUGP2 OR7A10 AL807740.1 LOXL3 P4HA1 OPA3 NUCKS1 NTNG1 MIR552 TMEM239 BDNF-AS HIPK2 B2M MIR1185-2 AP001107.5 IRF5 AC243830.2 TCTA AL355075.4 RPS20P29 SNORA20 ACTRT3 RPF1 APIP CASK
DLX3 LSM11 LINC02596 CLDN8 ENSG00000217643 MIR3665 ENSG00000188765 SUB1 CHCHD1 OPALIN NFIA SLC25A13 AC026471.4 DNAJC6 ENSG00000224896 KCNH3 U73169.1 ADCY10P1 XYLT1 AC020891.1 ENSG00000281010 AL137009.1 AC023300.1 MAX-AS1 POLA1
AL158211.2 AC003986.3 FLRT2-AS1 ENSG00000277611 RNU6-1177P PTTG1 NFU1 MIR3651 ENSG00000226972 OS9 ENSG00000255267 ENSG00000248461 HES1 ENSG00000278886 ENSG00000236617 AC025423.1 ENSG00000279139 ENSG00000279748 ENSG00000239413 ENSG00000215006 CRTC3 ENSG00000234821 DHX58 B4GAT1 SLC43A1
RIF1 KDF1 MED28P2 RPL9P26 LINC02800 USP8 RGS8 RNU6-759P CPOX RALB RNVU1-34 MIR302CHG KLF3 THYN1 PATJ MIR455 CHMP2A ENSG00000279398 ENSG00000258457 ENSG00000213601 MIR3199-2 TRIB3 TMLHE RN7SL390P SPOCK2
MYOCD ZNF572 ARID5B AC013394.1 UTP25 AC018878.1 VIPR1 AL359643.2 RNU6-5P AC006994.2 CST3 RNU6-19P DNMT1 TRERF1 ENSG00000260860 GMDS-DT LINC02464 ENSG00000271538 PES1P2 SNORA70B TMEM69 LNC-LBCS ENSG00000283485 MAPKAPK5 FERD3L
LATS2 TACR2 ENSG00000220378 ENSG00000235606 ENSG00000261574 ENSG00000275693 RPL37AP6 DUSP22 ENSG00000280248 ENSG00000260209 TRPV3 RNU6-216P ENSG00000255485 HSD11B1L FHIP2A RNU4-82P ENSG00000260678 CASP4LP CEACAM5 RN7SL814P AC048341.2 OR2A12 ENSG00000130201 ZNF93 LPCAT2
AC026124.1 CDNF LOC101929124 USP47 EIF2S2 AL122125.1 ENSG00000128438 FAM50A ACP3 B4GALT6 DKK1 ENSG00000258711 LGALSL RIC8A AC008543.5 ENSG00000225536 UTP6 LOC102724511 CARD11-AS1 EFL1 CYP4A11 AL662797.1 SULT1A1 RNU6-1326P MIR1302-1
SWSAP1 ZFP1 AC009154.1 MIR6853 ENSG00000228506 MIR4456 ENSG00000280177 RNU7-88P LOC124900399 FNBP1 AL031593.1 ZNF692 FAM86DP LGALS14 RRAGC-DT CHRNA5 ENSG00000261427 LMCD1 ENSG00000236936 ENSG00000231170 PP2D1 GABRP TFAP4 ARRDC1-AS1 NFATC2IP
ZNF319 ADM C21orf58 SLC7A6OS AC104461.1 RAB19 AL158042.1 CACNG8 ERVW-1 RTF1 H4C12 AL354984.2 ENSG00000256350 SERPINA11 ZNF593OS SPRED1 PHOX2A ENSG00000267881 TTK CHUK AC008870.1 AC126177.3 SNORD88C GIT2 PCK1
RGMB RPSAP31 ENSG00000233806 AC021146.12 GRM4 AC005306.1 ENSG00000256950 CYB5R2 LOC124900247 AC090844.2 PPEF1 MIR550B1 RNU4-1 LRRC66 AGRN MYCT1 KRT8P20 EFNB1 RN7SL659P ENSG00000270228 DENND6A CSNK2A2 ILF2 ADIPOQ USP2
BCS1L ENSG00000267678 LOC101928965 RBP1 KLHDC7B-DT MYO1F LNCMB1 REP15 ENSG00000237200 VWCE RNU7-18P RORA ENSG00000227775 MCTS2 SRP72P2 PTPN23 TRAJ45 HAUS5-DT ENSG00000214189 SCN4B NGLY1 ENSG00000260413 ARG2 AC004943.3 TARS1
SSR1 ZNF407-AS1 TXNDC17 ENSG00000280575 PAK4 TMX2 STK32A AC068473.5 CARD8 AP003393.1 AF181450.1 IL9RP5 ABCA3 MTCL2 CFP ENSG00000252200 AC138904.3 ENSG00000279878 ENSG00000230994 NFAM1 LCORL ENSG00000249562 SPAG4 CFAP74 HNRNPH1P1
LOC100420347 AL589935.1 ENSG00000280155 LITAFD ENSG00000281896 AP001094.1 SPI1 MPHOSPH8 ATP13A3 ENSG00000270440 PDE7A S100A14 MIR4774 DNAAF5 JSRP1 SFXN2 SLC1A2-AS1 OR2AT1P ENSG00000267059 ZFAT AACS ZNF529 ENSG00000235390 CYTH3 ENSG00000214318
CFAP126 LOC107986277 FERMT3 CNIH4 KIF5B ENSG00000256721 ENSG00000240695 PIF1 ENSG00000280303 KAZN AC005562.1 NDUFAF1 PUM3 ZNF232 SF3B4 ZNF700 GPR84 AL451069.2 CCDC25 ENSG00000244061 ENSG00000277541 ENSG00000272145 LINC02548 SNORA70 GBA2
MT1M SLC22A23 GPX5 SNORA7B ENSG00000256632 LOC124906345 EHF CBX5 YPEL3 AC012531.1 KLF13 DUSP10 GALNT9 PPP1R8P1 AC009163.4 ENSG00000278983 OPTN INHBA RPS4XP11 ZNF470 CHRDL2 LOC101927608 MTCO3P31 ENSG00000215409 ENSG00000280226
COL19A1 NKAIN4 ENSG00000251317 IFT80 ENSG00000260797 ENSG00000214772 COL6A4P1 NOP10 NDUFA8P1 LINC02652 AC007556.1 MIR548T HHEX AC018926.2 AC091212.1 ENSG00000244292 ZNF200 PFKP-DT SPP2 ENSG00000244381 LOC124900323 CFAP100 IL18 SH3BP5-AS1 ZNF569

Factor: PPARG (peroxisome proliferator activated receptor gamma)
